Gene set: PMC2920636__F5
Species: Homo sapiens
Database: Harmonizome dataset PFOCR Pathway Figure Associations 2024
Description: Molecular networks over-represented by E (Pathway Figure Optical Character Recognition, )
Study: PMC2920636
Link: https://pfocr.wikipathways.org/figures/PMC2920636__F5.html
Set type: pathway
Association: protein-pathway associations extracted from figures in published literature
Measurement: association by literature curation

Genes (14):
ANKRD1, PLAT, PLAU, RPL12, PLG, PLAUR, VEGFC, SLC2A1, GRPEL1, PTPN2, MYCBP, THBS2, MRPL2, MYC
